specification of loop of Henle identity
Xenopus laevis, Gene Ontology annotations

The process in which the loop of Henle of the kidney nephron acquires its identity.

Identifier: GO:0072086
Synonyms: specification of intermediate tubule identity
Parent terms: is a specification of nephron tubule identity; part of loop of Henle development
Aspect: biological process
Evidence codes: ISA sequence alignment

Genes annotated directly (1):
- irx3.L (iroquois homeobox 3 L homeolog): acts upstream of or within, ISA PMID:10457021
